GO term: prostaglandin-E synthase activity
Species: Bos taurus
Database: Gene Ontology annotations
Description: Catalysis of the reaction: prostaglandin H(2) = prostaglandin E(2).
Identifier: GO:0050220
Parent terms: is a intramolecular oxidoreductase activity
Aspect: molecular function
Evidence codes: EXP inferred from experiment; IBA biological aspect of ancestor; IDA direct assay; IEA electronic annotation; ISS sequence or structural similarity

Genes annotated directly (3):
- PTGES3 (prostaglandin E synthase 3): enables, IEA; ISS; IBA
- PTGES2 (prostaglandin E synthase 2): enables, IDA PMID:10446427; EXP PMID:11866447; IEA; IBA
- PTGES (prostaglandin E synthase): enables, IEA; ISS; IBA
